Relations of Homo sapiens ASNS in MSigDB transcription factor motif sets, through Pathway Commons

ASNS has its expression controlled by HSF1; SP1.